Organism: Homo sapiens
Source: ChEA3 tissue library, endocrine glands
Content: genes co-expressed with the factor in samples of this tissue

Co-expressed genes (300):
SPEN CLUHP3 NBPF12 CHKA ZNF137P RBM5 CARINH ATOSA PRDM11 PPFIA1 EPB41L5 BICD1 LRRC37A2 LMO7 SNRK IRF2BP2 EIF2AK3 USP54 RP11-1023L17.1 CFAP44 PUM2 TMF1 PER3 MYO5C TRIB1
BCL2L11 EPC1 PLEKHO2 NAB1 BICRAL CNNM4 NPHP4 AC097374.2 NIPBL PFKFB2 ATXN7L3B AF011889.5 RABGAP1 FBXO25 ZNF740 AP000769.1 SETBP1 GLIS3 RP11-206L10.2 PTPN21 GRHL2 MAT2A TAF1 RP4-631H13.6 HEG1
LTBP2 MAPKBP1 ZNF736 LRIG1 CRAMP1 MARF1 MTMR3 YLPM1 ARHGEF17 MAGI1 NAV2 ZNF84 FAM184A AFF1 TMTC2 CDC14A SNX18P3 ARAP2 USP3 ARMC5 RGS8 NEBL PRKCH ATXN1 HECTD4
DUSP1 TRIM33 OR2A9P MYLIP TULP4 ZNF571 TSHZ3 RIPK4 DTNB CRY2 MPRIP SLC20A2 JADE1 ADGRA3 MUC20 GOLGA8IP POGZ NR3C2 SDHAP1 VPS37B CAPN7 RAPGEF2 LRIG3 CDR2 RALGAPA2
PDPK1 TRMT44 SGMS2 PODXL HLA-L AC007326.1 PDPR IQCH STARD13 NUMA1 GTF2IRD2B RIC1 CYTH1 WASH5P EP400 KIAA1217 FAM157A ZFYVE9 RIMKLB DDX17 SRRM2 GOLGA8N UNC13B NUDT3 FAM168A
SLC45A4 ITPRID2 RBBP6 PTPRB AKAP13 PRICKLE2 GTF2I INO80D RP13-726E6.2 ZXDC KLF5 SPECC1L PRTG KMT2A SPTLC3 CUBN KHDRBS2 KATNIP KLHL3 DNAH6 GTF2IP20 HNRNPU TMEM260 NTRK2 KIAA1671
VSIG10 CUL3 KANSL1 SKI BPTF SNED1 ZNF621 CREBBP RCAN3 RNF38 TASOR2 GRAMD2B CTNND1 ITGA9 TRAK1 NBPF9 PDXDC1 ZNF518B HIVEP2 PAX8 EPM2AIP1 ZNF337 SF1 BCL2 NT5C2
SEMA4A KCTD16 C16orf46 MDC1 PLXNA2 REV1 NBPF10 YAP1 CDK13 HOMER1 SVIL MATN2 CAPS2 MLLT10 FMNL3 RP11-106M3.2 RNF144B C2CD5 MAP3K1 ARHGAP31 IP6K3 CSGALNACT1 PLEKHH1 LRRC37A3 RHOBTB2
OCLN CFLAR MAML2 APBB2 ZCCHC7 FBXL3 ZNF140 BDKRB2 NBPF14 ZFP62 FMR1 AHCYL2 NSD3 GLG1 ITSN2 CECR7 RBL2 DOCK1 CCDC183 MTR FGFR2 MAP3K2 SETX CELSR2 FNBP1L
SETD2 CDON FGD6 RP1-131F15.2 FCHO2 OR2A7 GPRASP1 ARMCX4 ASAP2 HP1BP3 NR1D2 MTURN NFRKB UHRF2P1 IGSF9B WDR72 LRIG2 SETD5 APOL4 RORC RALGPS1 CR392000.1 CDH1 CSRNP1 DCAF8
CRYBG3 TRMT9B SELENON FNBP1 SMG1P1 ZNF808 CCDC187 STARD5 CMYA5 COL4A3 RFTN1 PTPRQ B4GALNT2 UTRN UBE3A ZNF10 CREB1 EPHA3 MATR3 LRP8 MYCBP2 ADIRF ASAH1 CREB3L2 SLC5A3
LY75 BRD2 MROH1 PCGF3 RNF103 TG SIK3 ZNF507 SORL1 MYO15B ENDOU LUC7L2 NFAT5 CHTOP MED13L VWF PTPN13 DTWD1 LMOD1 SP4 BMP7 JUNB CCDC150P1 CNTN4 ZMYM4

Transcription factor: PRDM2 (PR/SET domain 2)
